# negative regulation of cardiac muscle cell myoblast differentiation

Organism: Canis lupus familiaris
Source: Gene Ontology annotations
Aspect: biological process
Evidence codes: IEA electronic annotation

Any process that stops, prevents or reduces the frequency, rate or extent of cardiac muscle cell myoblast differentiation.

Genes annotated directly (1):
- PRICKLE1 (prickle planar cell polarity protein 1): involved in, IEA

Identifier: GO:2000691
Synonyms: negative regulation of myocardial precursor cell differentiation
Parent terms: is a negative regulation of myoblast differentiation; is a negative regulation of cardioblast differentiation; is a regulation of cardiac muscle cell myoblast differentiation
Regulates: negatively regulates cardiac muscle cell myoblast differentiation
